Organism: Homo sapiens
Source: miEAA, miRPathDB GO Biological process mature

microRNAs (2):
hsa-miR-199a-5p, hsa-miR-153-3p

microRNA set: regulation of postsynaptic membrane organization
